Organism: Mus musculus
Source: Mouse Genome Informatics, Mammalian Phenotype annotations of single-gene genotypes

Genes whose perturbation gives this phenotype (6):
- Stim1 (stromal interaction molecule 1): Stim1<tm1.1Pg>/Stim1<+> PMID:31666234
- Pycr2 (pyrroline-5-carboxylate reductase family, member 2): Pycr2<tm1a(EUCOMM)Wtsi>/Pycr2<tm1a(EUCOMM)Wtsi>
- Duoxa2 (dual oxidase maturation factor 2): Duoxa2<tm1b(KOMP)Wtsi>/Duoxa2<tm1b(KOMP)Wtsi>
- Morrbid (myeloid RNA regulator of BCL2L11 induced cell death): Morrbid<em1Flv>/Morrbid<em1Flv> PMID:27525555
- Ticam1 (TIR domain containing adaptor molecule 1): Ticam1<Lps2>/Ticam1<Lps2> PMID:26015500
- Nr4a1 (nuclear receptor subfamily 4, group A, member 1): Nr4a1<tm1Jmi>/Nr4a1<tm1Jmi> PMID:27814941

Phenotype: decreased Ly6C low monocyte number
decrease in the number of monocytes that express low levels of Ly6C and low MHC class II that represent a subset of patrolling monocytes
Identifier: MP:0013026
Parent terms: is a decreased monocyte cell number; is a abnormal Ly6C low monocyte number
